# nuclear replication fork

Organism: Gallus gallus
Source: Gene Ontology annotations
Aspect: cellular component
Evidence codes: IBA biological aspect of ancestor; IEA electronic annotation; ISS sequence or structural similarity

The Y-shaped region of a nuclear replicating DNA molecule, resulting from the separation of the DNA strands and in which the synthesis of new strands takes place. Also includes associated protein complexes.

Genes annotated directly (6):
- PARP1 (poly(ADP-ribose) polymerase 1): is active in, IEA; ISS
- MMS22L (MMS22 like, DNA repair protein): is active in, IBA | located in, IEA; ISS
- BAZ1B (bromodomain adjacent to zinc finger domain 1B): colocalizes with, IEA
- SMARCA5 (SWI/SNF related, matrix associated, actin dependent regulator of chromatin, subfamily a, member 5): colocalizes with, IEA
- ZRANB3 (zinc finger RANBP2-type containing 3): is active in, IBA | located in, IEA
- EME2 (essential meiotic structure-specific endonuclease subunit 2): is active in, IEA

Genes annotated directly: is active in, IBA (4):
WDHD1 MCM10 SMARCAL1 ETAA1

Genes annotated directly: located in, IEA (4):
LOC107054982, PCNA, SMARCAD1, XRCC3

Further genes annotated to more specific terms (17):
BCAS2 HELB PLRG1 POLA1 POLA2 POLD1 POLD3 POLD4 PRIM1 PRIM2 PRPF19 RPA1 RPA2 TIMELESS TIPIN TWNK XPA

Identifier: GO:0043596
Parent terms: is a replication fork; part of nuclear chromosome
Child terms with annotated genes: replication fork protection complex (2); nuclear replisome (16)
